Organism: Homo sapiens
Source: TransmiR v3, ChIP-seq

Level 1: binding at a predicted promoter (5):
hsa-mir-12136, hsa-mir-340, hsa-mir-3678, hsa-mir-5188, hsa-mir-640

Level 2: binding at a promoter supported by high-throughput data (8):
- hsa-mir-548d-1
- hsa-mir-301a
- hsa-mir-1914
- hsa-mir-647
- hsa-mir-6836
- hsa-mir-454
- hsa-mir-548aw
- hsa-mir-1248

Transcription factor: SALL4 (spalt like transcription factor 4)
